# nuclear replisome (GO:0043601)

Organism: Caenorhabditis elegans
Source: WormEnrichr library GO Cellular Component 2018
Set type: genes annotated to a Gene Ontology cellular component

Genes (9):
- T24C4.5 (DNA primase)
- div-1 (DNA polymerase alpha subunit B)
- pri-2 (DNA primase large subunit)
- pold-1 (DNA polymerase delta catalytic subunit)
- pola-1 (DNA polymerase)
- pri-1 (DNA primase small subunit)
- pold-2 (putative DNA polymerase delta small subunit)
- pole-2 (putative DNA polymerase epsilon subunit 2)
- pole-1 (DNA polymerase epsilon catalytic subunit)
